regulation of receptor signaling pathway via JAK-STAT
Sus scrofa, Gene Ontology annotations

Any process that modulates the frequency, rate or extent of receptor signaling via JAK-STAT.

Identifier: GO:0046425
Parent terms: is a regulation of receptor signaling pathway via STAT
Regulates: regulates cell surface receptor signaling pathway via JAK-STAT
Child terms with annotated genes: negative regulation of receptor signaling pathway via JAK-STAT (12); positive regulation of receptor signaling pathway via JAK-STAT (26)
Aspect: biological process
Evidence codes: IBA biological aspect of ancestor; IEA electronic annotation; ISS sequence or structural similarity

Genes annotated directly (2):
- EGF (epidermal growth factor): involved in, IEA; ISS
- MST1 (macrophage stimulating 1): involved in, IBA

Genes annotated directly: involved in, IEA (4):
- PIGU (phosphatidylinositol glycan anchor biosynthesis class U)
- HES1 (hes family bHLH transcription factor 1)
- DOT1L (DOT1 like histone lysine methyltransferase)
- IFNAR1 (interferon alpha and beta receptor subunit 1)

Further genes annotated to more specific terms (37):
GH1, BCL3, PIAS2, IL29, LOC100620339, NF2, IL4, IL10RA, EP300, WDR48, IL10RB, ADIPOR1, A0A8W4FK06, SOCS2, IL10, LEP, LEPROT, IL26, PIAS1, IL6, SH2B3, JAK2, GHR, IL5, HES5,
PTPN2, KIT, NOTCH1, PTPRC, PIAS3, PIAS4, CAMK2A, USP1, IL7R, CYP1B1, ERBB4, PRL
